GO term: negative regulation of cholesterol storage
Species: Sus scrofa
Database: Gene Ontology annotations
Description: Any process that decreases the rate or extent of cholesterol storage. Cholesterol storage is the accumulation and maintenance in cells or tissues of cholesterol, cholest-5-en-3 beta-ol, the principal sterol of vertebrates and the precursor of many steroids, including bile acids and steroid hormones.
Identifier: GO:0010887
Parent terms: is a regulation of cholesterol storage; is a negative regulation of lipid storage
Regulates: negatively regulates cholesterol storage
Aspect: biological process
Evidence codes: IBA biological aspect of ancestor; IEA electronic annotation

Genes annotated directly (2):
- TTC39D (tetratricopeptide repeat domain 39D): involved in, IBA
- TTC39B (tetratricopeptide repeat domain 39B): involved in, IBA; IEA

Genes annotated directly: involved in, IEA (5):
NR1H3, CES1, NR1H2, PPARA, TREM2
